Transcription factor: Dpep1 (dipeptidase 1)
Species: Mus musculus
Database: TFLink, small- and large-scale evidence

Targets (2):
Fgf2, Htr2c
